PMC10236829-12885 2023 10961 MOESM4 ESM.pdf-20-ERBB3 ERBB3
Homo sapiens, Enrichr library Rummagene kinases

Study: PMC10236829
Set type: gene sets mined from supplementary tables of open-access papers
Resource: https://rummagene.com/

Genes (29):
- ZNF726 (zinc finger protein 726)
- CSH2 (chorionic somatomammotropin hormone 2)
- ZNF600 (zinc finger protein 600)
- ZNF728 (zinc finger protein 728)
- EHMT2 (euchromatic histone lysine methyltransferase 2)
- CSHL1 (chorionic somatomammotropin hormone like 1)
- ZNF90 (zinc finger protein 90)
- ZNF595 (zinc finger protein 595)
- GH1 (growth hormone 1)
- WWTR1 (WW domain containing transcription regulator 1)
- ATM (ATM serine/threonine kinase)
- GH2 (growth hormone 2)
- KLF5 (KLF transcription factor 5)
- SND1 (staphylococcal nuclease and tudor domain containing 1)
- ZNF490 (zinc finger protein 490)
- REST (RE1 silencing transcription factor)
- ZNF718 (zinc finger protein 718)
- ZNF716 (zinc finger protein 716)
- ZNF708 (zinc finger protein 708)
- APP (amyloid beta precursor protein)
- STK11 (serine/threonine kinase 11)
- PIK3R1 (phosphoinositide-3-kinase regulatory subunit 1)
- PRKN (parkin RBR E3 ubiquitin protein ligase)
- CSH1 (chorionic somatomammotropin hormone 1)
- WNT5A (Wnt family member 5A)
- ZNF493 (zinc finger protein 493)
- ZNF117 (zinc finger protein 117)
- ZNF732 (zinc finger protein 732)
- RPS6KA3 (ribosomal protein S6 kinase A3)
